Organism: Caenorhabditis elegans
Source: WormEnrichr library GO Biological Process AutoRIF
Set type: genes linked to the term through PubMed papers that mention both

Genes (58):
mec-3, flp-18, cul-2, snt-1, hif-1, ahr-1, cdk-1, slo-1, mrpl-36, isp-1, daf-16, skn-1, wrm-1, apr-1, djr-1.1, mig-5, htp-1, snpn-1, unc-62, ykt-6, unc-2, tph-1, dlk-1, par-6, mnr-1,
unc-30, ptrn-1, sun-1, exoc-8, rab-10, cav-2, ser-7, plk-2, npr-1, ctn-1, rad-23, gld-1, spd-3, syp-3, unc-55, xrn-2, brc-1, cosa-1, rfs-1, dyb-1, zag-1, dsh-2, hpo-30, sod-1, sax-7,
sec-8, flcn-1, paxt-1, gck-1, sys-1, cyb-2.1, dma-1, cyb-2.2

Set: protein stabilization (GO:0050821)
